Structure: trigeminal ganglion
Species: Danio rerio
Database: Alliance of Genome Resources curated wild-type expression
Description: A prominent collection of touch-sensory neurons of the trigeminal or fifth cranial nerve, positioned beside the brain between the eye and the ear.
Identifier: ZFA:0000295
Synonyms: 5th ganglion; fifth ganglion; gV; trigeminal ganglia
Parent terms: is a anatomical entity; is a cranial ganglion
Aspect: zebrafish anatomy

Genes expressed here (213):
- piezo2b: (Larval:Protruding-mouth, RNA in situ) PMID:28708822; (Pharyngula:Prim-5, RNA in situ) PMID:24155313; 1 more
- atp6v0cb: (Pharyngula:Prim-5, RNA in situ) PMID:20839327
- ywhabl: (Hatching:Long-pec, RNA in situ) PMID:17127101
- ntrk2a: (Hatching:Long-pec, RNA in situ) PMID:29322524; (Larval:Protruding-mouth, RNA in situ) PMID:28708822; 1 more
- sb:cb502: (Pharyngula:Prim-25, RNA in situ); (Pharyngula:Prim-15, RNA in situ); 2 more
- ndrg4: (Segmentation:26+ somites, RNA in situ) PMID:18407257; (Pharyngula:Prim-5, RNA in situ) PMID:18407257; 1 more
- pcp4a: (Larval:Day 4, RNA in situ) PMID:16506201; (Juvenile:Days 30-44, RNA in situ) PMID:16506201
- isl2a: (Pharyngula:High-pec, RNA in situ); (Pharyngula:Prim-5, RNA in situ); 5 more
- fosab: (Larval:Day 5, RNA in situ) PMID:23929528
- grm2a: (Larval:Day 5, RNA in situ) PMID:23047810; (Larval:Protruding-mouth, RNA in situ) PMID:23047810
- kcnh1a: (Segmentation:20-25 somites, RNA in situ) PMID:22927438
- etv1: (Pharyngula:Prim-5, RNA in situ) PMID:16516559; (Segmentation:26+ somites, RNA in situ) PMID:16516559
- syt13: (Pharyngula:Prim-15, RNA in situ); (Segmentation:20-25 somites, RNA in situ); 3 more
- neflb: (Hatching:Pec-fin, RNA in situ) PMID:30569449; (Hatching:Long-pec, RNA in situ) PMID:30569449; 1 more
- ntrk3a: (Pharyngula:Prim-5, RNA in situ) PMID:28708822; (Larval:Protruding-mouth, RNA in situ) PMID:28708822
- kif5aa: (Pharyngula:Prim-5, RNA in situ) PMID:23684767
- slc71a1-1: (Pharyngula:Prim-5, RNA in situ) PMID:36124551
- wu:cegs2576: (Pharyngula:Prim-5, RNA in situ)
- dachc: (Pharyngula:Prim-15, RNA in situ) PMID:11850192
- slc16a10: (Hatching:Long-pec, RNA in situ) PMID:23161551
- aplp2 (amyloid beta precursor like protein 2): (Pharyngula:Prim-25, RNA in situ) PMID:22275008
- gria4b: (Larval:Protruding-mouth, RNA in situ) PMID:18224707
- ckbb: (Pharyngula:Prim-5, RNA in situ) PMID:11731259
- scn1ba: (Larval:Protruding-mouth, RNA in situ) PMID:17623064
- chrna6: (Larval:Protruding-mouth, RNA in situ) PMID:19301390; (Hatching:Long-pec, RNA in situ) PMID:19301390; 2 more
- pax3a (paired box 3a): (Pharyngula:Prim-5, RNA in situ) PMID:18417109
- nol4lb: (Pharyngula:Prim-15, RNA in situ) PMID:26934290; (Segmentation:26+ somites, RNA in situ) PMID:26934290; 1 more
- grm7p: (Larval:Protruding-mouth, RNA in situ) PMID:23047810; (Larval:Day 5, RNA in situ) PMID:23047810
- aplp1: (Pharyngula:Prim-5, RNA in situ) PMID:32576936
- nr2f1b: (Hatching:Long-pec, RNA in situ) PMID:22836912
- ptx3a: (Pharyngula:High-pec, RNA in situ); (Pharyngula:Prim-15, RNA in situ); 2 more
- trpm2: (Hatching:Long-pec, RNA in situ) PMID:23908157
- esrrb: (Pharyngula:Prim-25, RNA in situ) PMID:15876195
- dpysl2b: (Pharyngula:Prim-15, RNA in situ) PMID:16168718; (Hatching:Long-pec, RNA in situ) PMID:16168718; 3 more
- tbx2b (T-box transcription factor 2b): (Segmentation:20-25 somites, RNA in situ) PMID:10331981; (Pharyngula:Prim-5, RNA in situ) PMID:23667590; 1 more
- vgll2a: (Pharyngula:Prim-15, RNA in situ) PMID:21741961
- fzd3a (frizzled class receptor 3a): (Pharyngula:Prim-15, RNA in situ); (Pharyngula:Prim-25, RNA in situ); 5 more
- stmn2b: (Larval:Day 4, RNA in situ) PMID:19272335; (Larval:Day 5, RNA in situ) PMID:19272335; 3 more
- rprmb: (Segmentation:20-25 somites, RNA in situ); (Larval:Protruding-mouth, RNA in situ) PMID:29636669; 4 more
- lgi2b: (Hatching:Long-pec, RNA in situ) PMID:16014869
- dpysl4: (Pharyngula:Prim-5, RNA in situ) PMID:15922676
- stmn2a: (Larval:Day 4, RNA in situ) PMID:19272335; (Larval:Day 5, RNA in situ) PMID:19272335; 3 more
- shdb: (Hatching:Long-pec, RNA in situ); (Pharyngula:High-pec, RNA in situ)
- tgfbr2b (transforming growth factor beta receptor 2b): (Pharyngula:Prim-25, RNA in situ); (Pharyngula:Prim-15, RNA in situ)
- lepr: (Larval:Day 4, RNA in situ) PMID:19941865; (Larval:Protruding-mouth, RNA in situ) PMID:19941865
- fgf5: (Pharyngula:Prim-5, RNA in situ) PMID:23166517
- cdkn1ca: (Segmentation:20-25 somites, RNA in situ); (Pharyngula:Prim-5, RNA in situ); 1 more
- ndel1a: (Pharyngula:Prim-5, RNA in situ) PMID:17482883; (Segmentation:20-25 somites, RNA in situ) PMID:17482883
- ryr2a: (Hatching:Long-pec, RNA in situ) PMID:22168922
- dpysl5b: (Pharyngula:Prim-5, RNA in situ) PMID:15922676
- gap43: (Pharyngula:Prim-5, RNA in situ) PMID:18599366
- ptprfa: (Pharyngula:Prim-5, RNA in situ) PMID:22326027; (Segmentation:20-25 somites, RNA in situ) PMID:22326027
- syn2a: (Pharyngula:Prim-15, RNA in situ) PMID:25239370
- prdm14: (Segmentation:20-25 somites, RNA in situ) PMID:23136389
- hspb1: (Pharyngula:Prim-25, RNA in situ); (Pharyngula:Prim-15, RNA in situ)
- her4.1: (Pharyngula:Prim-5, RNA in situ) PMID:17134690; (Pharyngula:Prim-5, RNA in situ) PMID:19084503
- six1b: (Pharyngula:Prim-5, RNA in situ) PMID:17035528
- ppp3cca: (Segmentation:26+ somites, RNA in situ); (Segmentation:20-25 somites, RNA in situ); 1 more
- gja1b: (Hatching:Long-pec, RNA in situ) PMID:15895415
- adcyap1a: (Adult, immunohistochemistry) PMID:19235874; (Pharyngula:High-pec, RNA in situ); 1 more
- calca: (Pharyngula:Prim-5, RNA in situ); (Larval:Day 5, RNA in situ); 6 more
- dre-mir-30c: (Larval:Protruding-mouth, RNA in situ) PMID:27471470
- dmbx1b: (Pharyngula:Prim-5, RNA in situ); (Segmentation:20-25 somites, RNA in situ); 3 more
- flot1a: (Pharyngula:Prim-25, RNA in situ) PMID:15690489; (Segmentation:26+ somites, RNA in situ) PMID:15690489; 2 more
- drgx: (Pharyngula:Prim-5, RNA in situ) PMID:17045851; (Larval:Protruding-mouth, RNA in situ) PMID:17045851; 3 more
- appa: (Pharyngula:Prim-25, RNA in situ) PMID:22275008; (Pharyngula:Prim-5, RNA in situ) PMID:11862463; 1 more
- ptprdb: (Pharyngula:Prim-5, RNA in situ) PMID:22326027
- aif1l (allograft inflammatory factor 1 like): (Hatching:Long-pec, RNA in situ); (Pharyngula:High-pec, RNA in situ)
- cbfb: (Larval:Day 5, RNA in situ) PMID:28708822; (Larval:Protruding-mouth, RNA in situ) PMID:28708822; 1 more
- kif5c: (Pharyngula:Prim-5, RNA in situ) PMID:23684767
- arhgap28: (Hatching:Long-pec, RNA in situ); (Pharyngula:Prim-5, RNA in situ); 4 more
- prkcaa: (Larval:Day 5, RNA in situ) PMID:29341136; (Pharyngula:High-pec, RNA in situ); 4 more
- plscr3b: (Segmentation:20-25 somites, RNA in situ)
- neurod1: (Hatching:Long-pec, RNA in situ) PMID:16077092; (Pharyngula:Prim-15, RNA in situ) PMID:24040141; 2 more
- prox1a (prospero homeobox 1a): (Pharyngula:Prim-5, immunohistochemistry) PMID:9767161
- zeb2b: (Larval:Day 4, RNA in situ) PMID:18351671; (Hatching:Long-pec, RNA in situ) PMID:18351671; 1 more
- eml2: (Hatching:Long-pec, RNA in situ); (Segmentation:20-25 somites, RNA in situ); 5 more
- nefla: (Hatching:Long-pec, RNA in situ) PMID:30569449; (Larval:Protruding-mouth, RNA in situ) PMID:30569449; 1 more
- sb:cb979: (Segmentation:26+ somites, RNA in situ); (Segmentation:20-25 somites, RNA in situ); 1 more
- hoxb5b: (Hatching:Long-pec, RNA in situ) PMID:18832391
- rab6bb: (Larval:Day 5, RNA in situ); (Hatching:Long-pec, RNA in situ); 1 more
- st8sia1 (ST8 alpha-N-acetyl-neuraminide alpha-2,8-sialyltransferase 1): (Pharyngula:Prim-5, RNA in situ) PMID:18642128
- ntrk1: (Hatching:Long-pec, RNA in situ) PMID:29322524; (Pharyngula:Prim-5, RNA in situ) PMID:28708822; 2 more
- gria4a: (Larval:Protruding-mouth, RNA in situ) PMID:18224707
- lingo1a: (Segmentation:26+ somites, RNA in situ); (Pharyngula:Prim-15, RNA in situ); 3 more
- scn8aa: (Pharyngula:Prim-5, RNA in situ) PMID:11410161; (Pharyngula:Prim-5, RNA in situ) PMID:18729213; 5 more
- cacnb3a: (Hatching:Long-pec, RNA in situ) PMID:19035348
- camkvb (CaM kinase like vesicle associated b): (Pharyngula:Prim-5, RNA in situ) PMID:16450396; (Segmentation:20-25 somites, RNA in situ) PMID:16450396
- olfm1a: (Segmentation:20-25 somites, RNA in situ) PMID:17681890; (Pharyngula:Prim-15, RNA in situ) PMID:17681890; 2 more
- cacnb4b: (Pharyngula:Prim-5, RNA in situ) PMID:19035348
- ngfrb (nerve growth factor receptor b): (Larval:Day 4, RNA in situ) PMID:24466042; (Larval:Protruding-mouth, RNA in situ) PMID:24466042; 2 more
- cacnb2b: (Pharyngula:Prim-5, RNA in situ) PMID:19035348
- alcamb: (Segmentation:26+ somites, RNA in situ); (Larval:Protruding-mouth, RNA in situ) PMID:19107846; 10 more
- sptan1 (spectrin alpha, non-erythrocytic 1): (Pharyngula:Prim-25, RNA in situ) PMID:17331725; (Pharyngula:Prim-5, RNA in situ) PMID:17331725
- ndnf (neuron-derived neurotrophic factor): (Hatching:Long-pec, RNA in situ) PMID:23559552
- im:7151641: (Segmentation:26+ somites, RNA in situ); (Hatching:Long-pec, RNA in situ); 5 more
- fras1: (Pharyngula:High-pec, RNA in situ); (Hatching:Long-pec, RNA in situ); 2 more
- plxna4: (Hatching:Long-pec, RNA in situ) PMID:16168718; (Pharyngula:Prim-15, RNA in situ); 4 more
- nudt9: (Pharyngula:Prim-25, RNA in situ); (Hatching:Long-pec, RNA in situ); 2 more
- ywhaba: (Hatching:Long-pec, RNA in situ) PMID:17127101
- elavl3: (Larval:Protruding-mouth, RNA in situ) PMID:24089481; (Pharyngula:Prim-15, RNA in situ) PMID:16125692; 4 more
- vim: (Segmentation:20-25 somites, RNA in situ); (Pharyngula:Prim-5, RNA in situ); 6 more
- nr5a2: (Pharyngula:Prim-5, RNA in situ) PMID:15725073
- calb2b: (Adult, immunohistochemistry) PMID:18173770
- sb:cb35: (Pharyngula:Prim-15, RNA in situ); (Pharyngula:Prim-25, RNA in situ)
- dmbx1a: (Hatching:Long-pec, RNA in situ) PMID:16733737
- ywhaqb: (Hatching:Long-pec, RNA in situ) PMID:17127101
- s1pr3b: (Pharyngula:Prim-5, RNA in situ) PMID:26094551
- rab14: (Segmentation:26+ somites, RNA in situ); (Segmentation:20-25 somites, RNA in situ); 1 more
- klc4: (Pharyngula:Prim-5, RNA in situ) PMID:36222498; (Hatching:Long-pec, RNA in situ) PMID:36222498
- cxcr4b: (Pharyngula:Prim-5, RNA in situ) PMID:11731248; (Segmentation:20-25 somites, RNA in situ) PMID:19418450; 1 more
- htr2cl1: (Hatching:Long-pec, RNA in situ) PMID:22521866
- alcama: (Hatching:Long-pec, RNA in situ) PMID:19107846; (Pharyngula:Prim-15, immunohistochemistry) PMID:18158147; 5 more
- gfra1a: (Hatching:Long-pec, RNA in situ) PMID:14660438
- irx2a: (Pharyngula:Prim-15, RNA in situ); (Pharyngula:Prim-25, RNA in situ)
- uchl1: (Pharyngula:Prim-15, RNA in situ); (Pharyngula:Prim-5, RNA in situ); 5 more
- prnprs3: (Pharyngula:Prim-15, RNA in situ) PMID:19278297; (Pharyngula:Prim-5, immunohistochemistry) PMID:21042590
- maptb: (Pharyngula:Prim-5, RNA in situ) PMID:19584432; (Hatching:Long-pec, RNA in situ) PMID:19584432
- nsfa: (Segmentation:20-25 somites, RNA in situ) PMID:16581508
- wu:fc24e06 (wu:fc24e06): (Segmentation:20-25 somites, RNA in situ)
- olfm1b: (Segmentation:20-25 somites, RNA in situ) PMID:17681890; (Pharyngula:Prim-15, RNA in situ) PMID:17681890; 2 more
- calm1a: (Segmentation:20-25 somites, RNA in situ) PMID:28148652; (Segmentation:20-25 somites, RNA in situ); 2 more
- id2a: (Pharyngula:Prim-5, RNA in situ) PMID:16252281
- slc71a1-2: (Pharyngula:Prim-5, RNA in situ) PMID:36124551
- rnf41: (Pharyngula:Prim-5, RNA in situ) PMID:21596016
- isl1a (ISL LIM homeobox 1a): (Segmentation:26+ somites, RNA in situ); (Segmentation:20-25 somites, RNA in situ); 19 more
- cckb: (Pharyngula:Prim-5, RNA in situ)
- mafbb: (Segmentation:26+ somites, RNA in situ); (Segmentation:20-25 somites, RNA in situ); 3 more
- ptprfb: (Pharyngula:Prim-5, RNA in situ) PMID:22326027
- cacnb3b: (Hatching:Long-pec, RNA in situ) PMID:19035348; (Pharyngula:Prim-5, RNA in situ) PMID:19035348
- ptprn2l: (Segmentation:20-25 somites, RNA in situ); (Segmentation:26+ somites, RNA in situ); 1 more
- ret: (Pharyngula:Prim-5, RNA in situ) PMID:10357894
- nes: (Larval:Day 4, RNA in situ) PMID:17651502; (Larval:Protruding-mouth, RNA in situ) PMID:17651502
- fgf13a: (Larval:Protruding-mouth, RNA in situ) PMID:27593944
- cers1: (Pharyngula:Prim-5, RNA in situ) PMID:23203913
- eno1a: (Pharyngula:Prim-15, RNA in situ); (Pharyngula:Prim-25, RNA in situ)
- st8sia5 (ST8 alpha-N-acetyl-neuraminide alpha-2,8-sialyltransferase 5): (Segmentation:26+ somites, RNA in situ) PMID:18642128
- p2rx3a: (Pharyngula:Prim-15, RNA in situ) PMID:17868657; (Larval:Protruding-mouth, RNA in situ) PMID:18755773
- gria3b: (Larval:Protruding-mouth, RNA in situ) PMID:18224707
- cartl: (Hatching:Long-pec, RNA in situ) PMID:30125742; (Larval:Protruding-mouth, RNA in situ) PMID:30125742; 2 more
- gpm6ab (glycoprotein M6Ab): (Pharyngula:Prim-5, RNA in situ) PMID:16289898
- mpp7a: (Pharyngula:Prim-5, RNA in situ) PMID:10446262
- p2rx8: (Pharyngula:Prim-15, RNA in situ) PMID:17868657
- ptmaa: (Pharyngula:Prim-5, RNA in situ) PMID:18351673; (Segmentation:20-25 somites, RNA in situ) PMID:18351673
- scn1laa: (Hatching:Long-pec, RNA in situ) PMID:16615064; (Pharyngula:Prim-5, RNA in situ) PMID:16615064
- pitx3: (Segmentation:20-25 somites, RNA in situ) PMID:19418450; (Segmentation:20-25 somites, RNA in situ) PMID:15645439
- trpv1: (Pharyngula:Prim-5, RNA in situ) PMID:35168237; (Pharyngula:Prim-5, RNA in situ) PMID:28708822; 5 more
- dre-mir-183: (Larval:Day 5, RNA in situ) PMID:17711588
- ywhae1 (tyrosine 3-monooxygenase/tryptophan 5-monooxygenase activation protein, epsilon polypeptide 1): (Hatching:Long-pec, RNA in situ) PMID:17127101
- pafah1b1b: (Larval:Protruding-mouth, RNA in situ) PMID:19822223; (Pharyngula:Prim-5, RNA in situ) PMID:19822223; 2 more
- kcnh1b: (Segmentation:20-25 somites, RNA in situ) PMID:22927438
- lgi2a: (Pharyngula:Prim-5, RNA in situ) PMID:16014869; (Hatching:Long-pec, RNA in situ) PMID:16014869
- gata3: (Pharyngula:Prim-5, RNA in situ); (Segmentation:26+ somites, RNA in situ); 1 more
- trpc4a: (Pharyngula:Prim-5, RNA in situ) PMID:24038627; (Hatching:Long-pec, RNA in situ) PMID:24038627; 1 more
- hs6st3b: (Pharyngula:Prim-15, RNA in situ); (Larval:Day 5, RNA in situ); 3 more
- trpc1: (Larval:Protruding-mouth, RNA in situ) PMID:24038627
- cacnb1 (calcium voltage-gated channel auxiliary subunit beta 1): (Pharyngula:Prim-5, RNA in situ) PMID:16368137
- gria3a: (Hatching:Long-pec, RNA in situ) PMID:18224707; (Larval:Protruding-mouth, RNA in situ) PMID:18224707
- cntn2: (Pharyngula:Prim-5, RNA in situ) PMID:19013446; (Pharyngula:Prim-5, immunohistochemistry) PMID:19013446; 4 more
- inhbaa: (Hatching:Long-pec, RNA in situ); (Pharyngula:Prim-15, RNA in situ); 2 more
- cdh6: (Pharyngula:Prim-5, RNA in situ) PMID:21584906; (Pharyngula:High-pec, RNA in situ) PMID:21584906; 1 more
- srrm4: (Pharyngula:Prim-5, RNA in situ) PMID:19737518
- adam19b: (Hatching:Long-pec, RNA in situ) PMID:30894803; (Larval:Protruding-mouth, RNA in situ) PMID:30894803; 2 more
- pou3f3b: (Pharyngula:Prim-5, RNA in situ) PMID:1417821
- ywhag1: (Hatching:Long-pec, RNA in situ) PMID:17127101; (Pharyngula:Prim-15, RNA in situ); 1 more
- rprml: (Pharyngula:Prim-5, RNA in situ) PMID:29636669
- ssbp3a: (Segmentation:20-25 somites, RNA in situ) PMID:21056553; (Pharyngula:Prim-5, RNA in situ) PMID:21056553
- syn1 (synapsin I): (Pharyngula:Prim-15, RNA in situ) PMID:25239370
- septin12: (Hatching:Long-pec, RNA in situ) PMID:39672481
- palm1b: (Hatching:Long-pec, RNA in situ); (Pharyngula:High-pec, RNA in situ); 5 more
- scn8ab: (Pharyngula:Prim-5, RNA in situ) PMID:16615064
- kcng4a: (Pharyngula:Prim-15, RNA in situ) PMID:27729411
- ywhaz: (Hatching:Long-pec, RNA in situ) PMID:17127101
- p2rx3b: (Larval:Protruding-mouth, RNA in situ) PMID:18755773; (Pharyngula:Prim-15, RNA in situ) PMID:17868657
- dpysl5a (dihydropyrimidinase like 5a): (Pharyngula:Prim-5, RNA in situ) PMID:15922676
- lhx4: (Pharyngula:Prim-5, RNA in situ) PMID:27941970
- pgk1: (Pharyngula:Prim-5, RNA in situ) PMID:32338604
- cadm2a: (Hatching:Long-pec, RNA in situ) PMID:18095341
- entpd3 (ectonucleoside triphosphate diphosphohydrolase 3): (Hatching:Long-pec, RNA in situ) PMID:17868657; (Pharyngula:Prim-15, RNA in situ) PMID:17868657; 1 more
- appb: (Pharyngula:Prim-5, RNA in situ) PMID:11862463
- runx3: (Larval:Day 5, RNA in situ) PMID:28708822; (Larval:Protruding-mouth, RNA in situ) PMID:28708822; 2 more
- gper1: (Larval:Protruding-mouth, RNA in situ) PMID:23583372; (Hatching:Long-pec, RNA in situ) PMID:23583372
- foxd3 (forkhead box D3): (Hatching:Long-pec, RNA in situ) PMID:24040141; (Pharyngula:Prim-15, RNA in situ) PMID:24040141; 2 more
- plcb3: (Pharyngula:Prim-5, RNA in situ) PMID:17239364
- socs4: (Pharyngula:Prim-5, RNA in situ) PMID:35204004
- kifbp: (Hatching:Long-pec, RNA in situ) PMID:20621975
- igf1: (Larval:Protruding-mouth, RNA in situ) PMID:24929032; (Hatching:Long-pec, RNA in situ) PMID:24929032; 2 more
- gpc6a: (Pharyngula:Prim-5, RNA in situ) PMID:24244720; (Segmentation:20-25 somites, RNA in situ) PMID:24244720
- dnm1a: (Pharyngula:Prim-5, RNA in situ) PMID:37031448
- elavl4 (ELAV like RNA binding protein 4): (Segmentation:20-25 somites, RNA in situ)
- ngfb: (Pharyngula:Prim-25, RNA in situ) PMID:29322524
- kitb: (Pharyngula:High-pec, RNA in situ) PMID:16096802; (Pharyngula:Prim-5, RNA in situ) PMID:16096802
- esrrga: (Pharyngula:Prim-25, RNA in situ) PMID:15876195
- tlx3b: (Hatching:Long-pec, RNA in situ) PMID:24214975
- m17: (Larval:Protruding-mouth, RNA in situ) PMID:18201692
- mmp25b: (Hatching:Long-pec, RNA in situ) PMID:25074687; (Pharyngula:Prim-25, RNA in situ) PMID:25074687; 1 more
- gpc1b: (Segmentation:20-25 somites, RNA in situ) PMID:24244720; (Segmentation:20-25 somites, RNA in situ); 2 more
- rxfp2l: (Larval:Protruding-mouth, RNA in situ) PMID:26173401
- clstn1: (Pharyngula:Prim-5, RNA in situ) PMID:25009257
- im:7158978: (Segmentation:20-25 somites, RNA in situ); (Segmentation:26+ somites, RNA in situ); 1 more
- tmsb2: (Pharyngula:High-pec, RNA in situ) PMID:24732964; (Pharyngula:Prim-15, RNA in situ) PMID:24732964; 1 more
- pafah1b1a: (Larval:Protruding-mouth, RNA in situ) PMID:19822223; (Pharyngula:Prim-5, RNA in situ) PMID:19822223
- gnrh3: (Larval:Day 4, RNA in situ) PMID:18208553
- si:dkeyp-72g9.4: (Segmentation:20-25 somites, RNA in situ); (Pharyngula:Prim-5, RNA in situ); 1 more
- trpa1b: (Pharyngula:Prim-5, RNA in situ) PMID:28708822; (Larval:Protruding-mouth, RNA in situ) PMID:18755773; 5 more
- fabp7a: (Segmentation:20-25 somites, RNA in situ)
- cadm3: (Pharyngula:Prim-5, RNA in situ); (Segmentation:26+ somites, RNA in situ); 3 more
- col14a1a: (Larval:Protruding-mouth, immunohistochemistry) PMID:23325806
- exoc1l: (Pharyngula:High-pec, RNA in situ); (Pharyngula:Prim-25, RNA in situ); 5 more
- syt9a: (Pharyngula:Prim-25, RNA in situ); (Segmentation:20-25 somites, RNA in situ); 3 more
- stmn4l: (Pharyngula:Prim-5, RNA in situ); (Segmentation:20-25 somites, RNA in situ); 1 more
- dpysl3: (Pharyngula:Prim-5, RNA in situ) PMID:21108318; (Pharyngula:Prim-5, RNA in situ) PMID:15922676
- robo2: (Pharyngula:Prim-5, RNA in situ) PMID:22190641
